Organism: Homo sapiens
Source: Enrichr library Enrichr Users Contributed Lists 2020
Set type: gene lists contributed by users
Resource: https://maayanlab.cloud/Enrichr

Genes (118):
- ABAT (4-aminobutyrate aminotransferase)
- ACSS2 (acyl-CoA synthetase short chain family member 2)
- ACTG2 (actin gamma 2, smooth muscle)
- ADRA2A (adrenoceptor alpha 2A)
- AGT (angiotensinogen)
- AKT1 (AKT serine/threonine kinase 1)
- ANKRD1 (ankyrin repeat domain 1)
- ANKRD55 (ankyrin repeat domain 55)
- ANO1 (anoctamin 1)
- ANXA9 (annexin A9)
- APOD (apolipoprotein D)
- AQP5 (aquaporin 5)
- AREG (amphiregulin)
- ARF3 (ARF GTPase 3)
- ARID5A (AT-rich interaction domain 5A)
- ATP7A (ATPase copper transporting alpha)
- AXDND1 (axonemal dynein light chain domain containing 1)
- BAALC (BAALC binder of MAP3K1 and KLF4)
- CALM3 (calmodulin 3)
- CAVIN2 (caveolae associated protein 2)
- CD53 (CD53 molecule)
- CD93 (CD93 molecule)
- CELF4 (CUGBP Elav-like family member 4)
- CISH (cytokine inducible SH2 containing protein)
- CNR1 (cannabinoid receptor 1)
- COL23A1 (collagen type XXIII alpha 1 chain)
- COL7A1 (collagen type VII alpha 1 chain)
- CREB5 (cAMP responsive element binding protein 5)
- CTSW (cathepsin W)
- DIRAS2 (DIRAS family GTPase 2)
- DLX4 (distal-less homeobox 4)
- DMP1 (dentin matrix acidic phosphoprotein 1)
- DUSP9 (dual specificity phosphatase 9)
- DYNAP (dynactin associated protein)
- ECHDC1 (ethylmalonyl-CoA decarboxylase 1)
- EDN1 (endothelin 1)
- F2RL1 (F2R like trypsin receptor 1)
- FAIM2 (Fas apoptotic inhibitory molecule 2)
- FGFBP3 (fibroblast growth factor binding protein 3)
- FJX1 (four-jointed box kinase 1)
- GEM (GTP binding protein overexpressed in skeletal muscle)
- GLDC (glycine decarboxylase)
- GLIPR1 (GLI pathogenesis related 1)
- GSTO2 (glutathione S-transferase omega 2)
- HBEGF (heparin binding EGF like growth factor)
- HMGCLL1 (3-hydroxy-3-methylglutaryl-CoA lyase like 1)
- IGSF9 (immunoglobulin superfamily member 9)
- IL11 (interleukin 11)
- IL18RAP (interleukin 18 receptor accessory protein)
- IL34 (interleukin 34)
- ITGA2 (integrin subunit alpha 2)
- ITGA3 (integrin subunit alpha 3)
- ITGB8 (integrin subunit beta 8)
- KCNA4 (potassium voltage-gated channel subfamily A member 4)
- KCNK2 (potassium two pore domain channel subfamily K member 2)
- KDM5C (lysine demethylase 5C)
- KDR (kinase insert domain receptor)
- KIRREL3 (kirre like nephrin family adhesion molecule 3)
- LAMB3 (laminin subunit beta 3)
- LGR6 (leucine rich repeat containing G protein-coupled receptor 6)
- LOXL2 (lysyl oxidase like 2)
- LPIN3 (lipin 3)
- LRP2 (LDL receptor related protein 2)
- LRRC15 (leucine rich repeat containing 15)
- LSP1 (lymphocyte specific protein 1)
- MAP1B (microtubule associated protein 1B)
- MAP4 (microtubule associated protein 4)
- MAP4K1 (mitogen-activated protein kinase kinase kinase kinase 1)
- MBP (myelin basic protein)
- MCAM (melanoma cell adhesion molecule)
- MFAP2 (microfibril associated protein 2)
- MGP (matrix Gla protein)
- MINDY2 (MINDY lysine 48 deubiquitinase 2)
- MYL9 (myosin light chain 9)
- NES (nestin)
- NFATC2 (nuclear factor of activated T cells 2)
- NLRC3 (NLR family CARD domain containing 3)
- NOTCH1 (notch receptor 1)
- NPNT (nephronectin)
- NRN1 (neuritin 1)
- OLFM1 (olfactomedin 1)
- OLR1 (oxidized low density lipoprotein receptor 1)
- PDCD7 (programmed cell death 7)
- PGAP3 (post-GPI attachment to proteins phospholipase 3)
- PHEX (phosphate regulating endopeptidase X-linked)
- PLAC1 (placenta associated 1)
- PLAU (plasminogen activator, urokinase)
- PLCXD2 (phosphatidylinositol specific phospholipase C X domain containing 2)
- PLEKHA6 (pleckstrin homology domain containing A6)
- PLIN4 (perilipin 4)
- PPARGC1B (PPARG coactivator 1 beta)
- PPP1R3C (protein phosphatase 1 regulatory subunit 3C)
- PRELP (proline and arginine rich end leucine rich repeat protein)
- PSMB10 (proteasome 20S subunit beta 10)
- PSMB9 (proteasome 20S subunit beta 9)
- RAMP3 (receptor activity modifying protein 3)
- RASGRP3 (RAS guanyl releasing protein 3)
- RBM47 (RNA binding motif protein 47)
- RCAN2 (regulator of calcineurin 2)
- RET (ret proto-oncogene)
- RTL1 (retrotransposon Gag like 1)
- S1PR1 (sphingosine-1-phosphate receptor 1)
- SOCS2 (suppressor of cytokine signaling 2)
- STAT5A (signal transducer and activator of transcription 5A)
- SYNM (synemin)
- SYT8 (synaptotagmin 8)
- TAGLN (transgelin)
- TBKBP1 (TBK1 binding protein 1)
- TENT5A (terminal nucleotidyltransferase 5A)
- TLL1 (tolloid like 1)
- TMEM200A (transmembrane protein 200A)
- TNFRSF4 (TNF receptor superfamily member 4)
- TNNT2 (troponin T2, cardiac type)
- TRIB2 (tribbles pseudokinase 2)
- TRIM66 (tripartite motif containing 66)
- TRO (trophinin)
- TRUB1 (TruB pseudouridine synthase family member 1)
- ZFR2 (zinc finger RNA binding protein 2)

Gene list: 24hr-all genes
